GO term: G protein-coupled receptor activity involved in regulation of postsynaptic membrane potential
Species: Danio rerio
Database: Gene Ontology annotations
Description: A G protein-coupled receptor activity occurring in the postsynaptic membrane that is part of a GPCR signaling pathway that positively regulates ion channel activity in the postsynaptic membrane.
Identifier: GO:0099530
Synonyms: G-protein coupled receptor activity involved in regulation of postsynaptic membrane potential
Parent terms: is a G protein-coupled receptor activity
Aspect: molecular function
Evidence codes: IBA biological aspect of ancestor

Genes annotated directly (2):
- grm1a (glutamate metabotropic receptor 1a): enables, IBA
- grm1b (glutamate metabotropic receptor 1b): enables, IBA
